UDP-glucuronate transmembrane transport
Mus musculus, Gene Ontology annotations

The directed movement of UDP-glucuronic acid into, out of or within a cell, or between cells, by means of some agent such as a transporter or pore. UDP-glucuronic acid is a substance composed of glucuronic acid in glycosidic linkage with uridine diphosphate.

Identifier: GO:0015787
Synonyms: UDP-glucuronic acid transmembrane transport
Parent terms: is a pyrimidine nucleotide-sugar transmembrane transport; is a carboxylic acid transmembrane transport
Aspect: biological process
Evidence codes: IEA electronic annotation

Genes annotated directly (2):
- Slc35d1 (solute carrier family 35 (UDP-glucuronic acid/UDP-N-acetylgalactosamine dual transporter), member D1): involved in, IEA
- Slc35d2 (solute carrier family 35, member D2): involved in, IEA
